# 5-(N,N-Hexamethylene)amiloride CTD 00002403

Organism: Homo sapiens
Source: Enrichr library DSigDB
Set type: genes related to a drug: targets, kinase assay hits, perturbation signatures and literature links
Resource: http://tanlab.ucdenver.edu/DSigDB/DSigDBv1.0/

Genes (16):
HSP90B1 MRGPRX1 SLC5A7 OPRM1 TDP1 ATAD5 HSPA5 CYP2C19 MPHOSPH8 PPP1R15A CYP1A2 PTGS2 DDIT3 KCNK3 OPRD1 EHMT2
